2-(3',4'-METHYLENEDIOXYPHENYL)QUINOLINE
Homo sapiens, DGIdb

Targets (8):
- NFKB1 (nuclear factor kappa B subunit 1): DTC
- RELA (RELA proto-oncogene, NF-kB subunit): DTC
- NPC1 (NPC intracellular cholesterol transporter 1): DTC
- ATAD5 (ATPase family AAA domain containing 5): DTC
- SMN2 (survival of motor neuron 2, centromeric): DTC
- SMN1 (survival of motor neuron 1, telomeric): DTC
- NFKB2 (nuclear factor kappa B subunit 2): DTC
- RAB9A (RAB9A, member RAS oncogene family): DTC
